NME1 (NME/NM23 nucleoside diphosphate kinase 1)
Homo sapiens, KEA3, PhosphoSitePlus 2021 library

Content: substrates from PhosphoSitePlus

Substrates (1):
NME1
